GOBP_CELLULAR_RESPONSE_TO_LIGHT_STIMULUS
Homo sapiens, MSigDB 2026.2.Hs, GO biological process

cellular response to light stimulus

Exact source: GO:0071482

Members (110):
ACTR5, NMT2, POLD3, METTL3, MMP2, MAPK13, KDM1A, MAPK11, NEDD4, XPA, MME, MYC, SLC24A4, TIMP1, EIF2AK4, MDM2, GRK4, MAP3K20, YY1, RHO, XPC, PDE6B, CUL4A, RRH, MMP3,
NPM1, TRPM1, GRK7, ATR, GUCY2F, RGS9, GPR88, CAMKMT, CERS1, PDE6C, GPR52, DHX36, SDE2, PARP1, GRK1, EIF2S1, PTPRK, N4BP1, COPS9, TRIAP1, DSG1, RBX1, HYAL2, MAPK14, CRY1,
AURKB, PPID, HYAL3, RHNO1, OPN5, PCNA, SAG, NOC2L, GNAT1, DDB1, CRIP1, CDKN1A, POLK, NSMCE3, SLC24A2, SMPD1, OPN1MW3, ARR3, MFAP4, SIRT1, OPN1MW, OPN1LW, BAK1, NLRP1, FBXW7,
GUCY2D, DDB2, INO80, PDE6A, CUL4B, ERCC4, CRY2, OPN4, MMP9, PRKCD, OPN1SW, TMEM161A, ERCC1, AQP1, STK11, CASP9, ATF4, USP28, HYAL1, PDE6H, RHBDD1, H2AC25, RPL26, MC1R, OPN1MW2,
NMT1, MMP1, TAF1, RUVBL2, OPN3, RGR, ST20, GNAT2, ZBTB1, TP53
